Transcription factor: ZSCAN16 (zinc finger and SCAN domain containing 16)
Species: Homo sapiens
Database: ChEA3 tissue library, brain
Content: genes co-expressed with the factor in samples of this tissue

Co-expressed genes (300):
MTCYBP11, OR3A5P, PGBD4P8, REXO1L8P, RP11-560L11.1, KRT18P44, RP11-629P16.1, CTB-180A7.8, AZIN1, NF1P2, GARIN3, KNTC1, CHMP1AP1, C9orf78, RFC4, RP11-167N4.4, DHX33, RP11-668G10.2, STAU2, SPATA31F3, FGF9, HAS3, PSME1, DDX24, CTD-2557P19.4,
NCBP2, AC079780.3, CSPG4P13, AC110754.3, LGALS9B, RP11-310H4.6, NT5CP1, AC128677.3, WNT11, RP11-273P3.1, EPS8L3, KRT2, CTC-455F18.3, CCNA1, CH17-472G23.2, TEX13C, NEK10, LA16C-60G3.7, RP11-381E24.1, TRGV9, L3MBTL3, C6orf163, AP000705.8, VSTM4, SEC63P2,
USP17L23, ZNF432, ADGRA3, RP3-347M6.1, CTD-2114J12.1, FKBP14, TERT, B3GNT4, BABAM2, DECR1, ALDH16A1, AC004076.7, PDK1, RP11-535N6.2, C11orf65, SERPINB4, KNOP1P5, ELSPBP1, PARD6B, BHMT2, BCOR, RP13-492C18.2, EEF1B2P3, RP11-235E17.2, TMCO5A,
TRAF1, WI2-2221J1.1, PPIEL, SERBP1P2, RP11-162I7.2, APH1B, RP11-569A2.2, SPATA19, AC073325.2, RABEP1, RP11-641C17.2, CCDC77, MTCYBP14, ANKRD44, TUBB2BP1, CKS1B, RP11-129H15.1, CYP4A22, CTD-2138O14.1, RP1-228P16.7, NCF2, UBE2V1P8, MCRS1, CLDN15, AOC3,
ARL17A, SPATA32, RP13-140E4.1, EIF2S3, SHOC1, SBSPON, IL17RD, PZP, SLC5A12, RPL9P30, RP1-27O5.3, H2AZ1, IGLV3-9, RP13-608F4.5, RP11-548H18.2, RP11-216P16.6, CPN2, MEST, AC016700.6, ZNF101P2, FCRL1, LRRN1, RP11-109N23.5, RP11-291L19.1, DDX21,
ABCB5, MMADHC, MYO7A, AGR2, FSHR, DPH2, RP11-2C24.9, FCAR, ACTG1P4, ZYG11A, HMGN2, TSSK2, LUM, SLC7A3, PGPEP1L, CATSPERQ, FAM76B, KRT8P34, EEF1A1P41, EIF5P1, SFRP5, PCBD2, VRTN, MRPS17, RP11-478C6.5,
RP11-203I2.2, CH17-260O16.1, NFATC3, GGCT, ASB4, CRACR2A, TTC23, C2orf68, GTSF1, CDC25C, RP4-675G8.3, KNSTRN, UBE4A, EIF4EP1, AC005517.3, RP4-635E18.9, CNKSR1, ADIPOQ, PIK3CG, USP44, SOX11, ARHGAP15, RP11-368M16.5, ANKRD10, CCDC171,
GCNT3, TRMT112, EED, FAM231D, TECRL, USP3, IL12RB1, SPINK1, KLHL33, WNT16, RPS2P45, RAD51AP1, SMG1P4, RAD52, RP11-430A19.2, SPATA31C1, NOTO, GUCA1B, AC136352.3, MAP3K15, PRPF18, DPY19L1P1, TRPV4, C1orf141, CRISPLD2,
SEC31A, CENPL, OR5BB1P, OR5D16, IGDCC4, DACH1, SNRPGP10, LYL1, AC010132.11, RP11-344L21.1, IREB2, ABCC4, SNCAIP, SLC5A1, PER2, KCNJ18, NAA16, LY75, ANAPC13, ATP5PBP1, MRPL42, RP11-153M7.3, SIMC1, XDH, ZNF286A,
PSMC6, AC079807.1, NUP107, MTHFD2L, NLRP9, NPY1R, IKZF3, SRSF3, TCF12, MAPK1IP1L, FAM76A, GPKOW, GS1-111G14.1, CHD7, PEAK3, CDKL1, HAT1, OR4A14P, SOX4, RP11-102M11.1, TGS1, VDAC1P6, GCSAML, AC008565.1, DBI,
AC010287.1, HNF1B, OLA1P3, VEZF1, AC023491.2, ABC7-42418200C9.1, AICDA, SRGAP2B, HHAT, TUBA1A, WFDC11, RP11-631M21.7, PRIMPOL, AC016142.1, AC104981.1, AL133335.1, FYB2, LAMB4, RP11-265B8.5, KLHDC2, ATP8B3, THOC2, CENPK, RP11-368J21.3, CDK6,
OTUD6A, HBP1, USHBP1, SLC35F1, TOB1, RP5-1000K24.2, RP11-526A4.1, POU5F2, DUTP8, SRSF10, ZNF578, ZNF85, NUSAP1, RP11-170N16.1, NHSL1, KIF14, HNRNPA1P58, BRCA2, KIF24, AC026248.1, PPIP5K2, EPHA1, ZNF426, GNPDA1, DYNAP
